Gene list: Testicular cancer
Species: Homo sapiens
Database: Enrichr library Rare Diseases AutoRIF Gene Lists
Set type: genes associated with a disease
Resource: https://amp.pharm.mssm.edu/geneshot/

Genes (115):
- SRD5A2 (steroid 5 alpha-reductase 2)
- TSPY1 (testis specific protein Y-linked 1)
- CRP (C-reactive protein)
- SCT (secretin)
- GDNF (glial cell derived neurotrophic factor)
- KITLG (KIT ligand)
- PTEN (phosphatase and tensin homolog)
- BAX (BCL2 associated X, apoptosis regulator)
- PCNA (proliferating cell nuclear antigen)
- GATA4 (GATA binding protein 4)
- TP53 (tumor protein p53)
- TCF3 (transcription factor 3)
- DICER1 (dicer 1, ribonuclease III)
- GAN (gigaxonin)
- CALB2 (calbindin 2)
- CYP19A1 (cytochrome P450 family 19 subfamily A member 1)
- LHCGR (luteinizing hormone/choriogonadotropin receptor)
- SOX17 (SRY-box transcription factor 17)
- SOX2 (SRY-box transcription factor 2)
- CTAG1B (cancer/testis antigen 1B)
- PDE11A (phosphodiesterase 11A)
- AMH (anti-Mullerian hormone)
- FGFR3 (fibroblast growth factor receptor 3)
- SOX9 (SRY-box transcription factor 9)
- SRY (sex determining region Y)
- ERBB2 (erb-b2 receptor tyrosine kinase 2)
- CD4 (CD4 molecule)
- SHBG (sex hormone binding globulin)
- DMRT1 (doublesex and mab-3 related transcription factor 1)
- BAK1 (BCL2 antagonist/killer 1)
- BAD (BCL2 associated agonist of cell death)
- CD44 (CD44 molecule (IN blood group))
- STAT3 (signal transducer and activator of transcription 3)
- BCR (BCR activator of RhoGEF and GTPase)
- MKI67 (marker of proliferation Ki-67)
- ATM (ATM serine/threonine kinase)
- POLE (DNA polymerase epsilon, catalytic subunit)
- CD9 (CD9 molecule)
- WT1 (WT1 transcription factor)
- MDM2 (MDM2 proto-oncogene)
- CASP8 (caspase 8)
- DND1 (DND microRNA-mediated repression inhibitor 1)
- BRCA1 (BRCA1 DNA repair associated)
- INHA (inhibin subunit alpha)
- CASP3 (caspase 3)
- KIT (KIT proto-oncogene, receptor tyrosine kinase)
- PGC (progastricsin)
- TFAP2A (transcription factor AP-2 alpha)
- STK11 (serine/threonine kinase 11)
- ESR1 (estrogen receptor 1)
- CD34 (CD34 molecule)
- AASS (aminoadipate-semialdehyde synthase)
- PAX8 (paired box 8)
- AFP (alpha fetoprotein)
- CDX2 (caudal type homeobox 2)
- REN (renin)
- PRL (prolactin)
- SOX10 (SRY-box transcription factor 10)
- APC (APC regulator of Wnt signaling pathway)
- CD68 (CD68 molecule)
- INSL3 (insulin like 3)
- CTNNB1 (catenin beta 1)
- CDKN1A (cyclin dependent kinase inhibitor 1A)
- NODAL (nodal growth differentiation factor)
- SALL4 (spalt like transcription factor 4)
- STAR (steroidogenic acute regulatory protein)
- TNF (tumor necrosis factor)
- PDPN (podoplanin)
- CCND1 (cyclin D1)
- MSH2 (mutS homolog 2)
- EGF (epidermal growth factor)
- PRKAR1A (protein kinase cAMP-dependent type I regulatory subunit alpha)
- DROSHA (drosha ribonuclease III)
- CYP11A1 (cytochrome P450 family 11 subfamily A member 1)
- GPI (glucose-6-phosphate isomerase)
- ZBTB16 (zinc finger and BTB domain containing 16)
- CDK2 (cyclin dependent kinase 2)
- EGFR (epidermal growth factor receptor)
- BCL2 (BCL2 apoptosis regulator)
- ALPP (alkaline phosphatase, placental)
- TERT (telomerase reverse transcriptase)
- ERCC1 (ERCC excision repair 1, endonuclease non-catalytic subunit)
- SP1 (Sp1 transcription factor)
- RHO (rhodopsin)
- CD99 (CD99 molecule (Xg blood group))
- LCT (lactase)
- MAGEA4 (MAGE family member A4)
- FOXL2 (forkhead box L2)
- MTOR (mechanistic target of rapamycin kinase)
- CYP17A1 (cytochrome P450 family 17 subfamily A member 1)
- NR2C2 (nuclear receptor subfamily 2 group C member 2)
- FAS (Fas cell surface death receptor)
- CDK4 (cyclin dependent kinase 4)
- BRAF (B-Raf proto-oncogene, serine/threonine kinase)
- DNMT3B (DNA methyltransferase 3 beta)
- SPRY4 (sprouty RTK signaling antagonist 4)
- EFS (embryonal Fyn-associated substrate)
- KY (kyphoscoliosis peptidase)
- KRAS (KRas proto-oncogene, GTPase)
- DBP (D-box binding PAR bZIP transcription factor)
- POU5F1 (POU class 5 homeobox 1)
- NANOG (Nanog homeobox)
- VIP (vasoactive intestinal peptide)
- CEACAM5 (CEA cell adhesion molecule 5)
- MLH1 (mutL homolog 1)
- GPC3 (glypican 3)
- MYC (MYC proto-oncogene, bHLH transcription factor)
- TFAP2C (transcription factor AP-2 gamma)
- POMC (proopiomelanocortin)
- AGA (aspartylglucosaminidase)
- MBP (myelin basic protein)
- PTS (6-pyruvoyltetrahydropterin synthase)
- HDC (histidine decarboxylase)
- ATF7IP (activating transcription factor 7 interacting protein)
- GDF3 (growth differentiation factor 3)
